Organism: Homo sapiens
Source: Enrichr library HuBMAP ASCT plus B augmented w RNAseq Coexpression
Set type: marker genes of a cell type
Resource: https://hubmapconsortium.github.io/ccf-asct-reporter/

Genes (100):
- ACTA2 (actin alpha 2, smooth muscle)
- ACTG2 (actin gamma 2, smooth muscle)
- ACVRL1 (activin A receptor like type 1)
- ADAM33 (ADAM metallopeptidase domain 33)
- ADAMTS2 (ADAM metallopeptidase with thrombospondin type 1 motif 2)
- ADAMTS5 (ADAM metallopeptidase with thrombospondin type 1 motif 5)
- ADGRL4 (adhesion G protein-coupled receptor L4)
- ADH1B (alcohol dehydrogenase 1B (class I), beta polypeptide)
- ANGPTL2 (angiopoietin like 2)
- AQP1 (aquaporin 1 (Colton blood group))
- ASPN (asporin)
- BGN (biglycan)
- C1QTNF1 (C1q and TNF related 1)
- C1QTNF5 (C1q and TNF related 5)
- C1R (complement C1r)
- C1S (complement C1s)
- C7 (complement C7)
- CCL11 (C-C motif chemokine ligand 11)
- CCL14 (C-C motif chemokine ligand 14)
- CCL19 (C-C motif chemokine ligand 19)
- CCL21 (C-C motif chemokine ligand 21)
- CD248 (CD248 molecule)
- CDH11 (cadherin 11)
- CLEC14A (C-type lectin domain containing 14A)
- CLEC3B (C-type lectin domain family 3 member B)
- CNN1 (calponin 1)
- COL14A1 (collagen type XIV alpha 1 chain)
- COL15A1 (collagen type XV alpha 1 chain)
- COL16A1 (collagen type XVI alpha 1 chain)
- COL1A1 (collagen type I alpha 1 chain)
- COL1A2 (collagen type I alpha 2 chain)
- COL3A1 (collagen type III alpha 1 chain)
- COL4A1 (collagen type IV alpha 1 chain)
- COL4A2 (collagen type IV alpha 2 chain)
- COL5A1 (collagen type V alpha 1 chain)
- COL5A2 (collagen type V alpha 2 chain)
- COL6A2 (collagen type VI alpha 2 chain)
- COL6A3 (collagen type VI alpha 3 chain)
- CXCL12 (C-X-C motif chemokine ligand 12)
- DCN (decorin)
- DES (desmin)
- DPT (dermatopontin)
- EDNRA (endothelin receptor type A)
- EFEMP2 (EGF-like fibulin extracellular matrix protein 2)
- ELN (elastin)
- EMILIN1 (elastin microfibril interfacer 1)
- FAP (fibroblast activation protein alpha)
- FBLN2 (fibulin 2)
- FBLN5 (fibulin 5)
- FBN1 (fibrillin 1)
- FIBIN (fin bud initiation factor homolog)
- FMOD (fibromodulin)
- FNDC1 (fibronectin type III domain containing 1)
- FOXS1 (forkhead box S1)
- FRZB (frizzled related protein)
- HSPB6 (heat shock protein family B (small) member 6)
- HTRA3 (HtrA serine peptidase 3)
- IGFBP5 (insulin like growth factor binding protein 5)
- IGFBP7 (insulin like growth factor binding protein 7)
- ISLR (immunoglobulin superfamily containing leucine rich repeat)
- LMOD1 (leiomodin 1)
- LRRC32 (leucine rich repeat containing 32)
- LUM (lumican)
- MEDAG (mesenteric estrogen dependent adipogenesis)
- MFAP4 (microfibril associated protein 4)
- MGP (matrix Gla protein)
- MMP2 (matrix metallopeptidase 2)
- MRGPRF (MAS related GPR family member F)
- MXRA5 (matrix remodeling associated 5)
- MYL9 (myosin light chain 9)
- MYOCD (myocardin)
- NNMT (nicotinamide N-methyltransferase)
- OLFML1 (olfactomedin like 1)
- OLFML3 (olfactomedin like 3)
- PAMR1 (peptidase domain containing associated with muscle regeneration 1)
- PCOLCE (procollagen C-endopeptidase enhancer)
- PDGFRA (platelet derived growth factor receptor alpha)
- PDGFRB (platelet derived growth factor receptor beta)
- PLA2G2A (phospholipase A2 group IIA)
- PODN (podocan)
- POSTN (periostin)
- PRRX1 (paired related homeobox 1)
- RAMP2 (receptor activity modifying protein 2)
- RARRES2 (retinoic acid receptor responder 2)
- RASL12 (RAS like family 12)
- REM1 (RRAD and GEM like GTPase 1)
- SERPING1 (serpin family G member 1)
- SLCO2A1 (solute carrier organic anion transporter family member 2A1)
- SMOC2 (SPARC related modular calcium binding 2)
- SOD3 (superoxide dismutase 3)
- SSC5D (scavenger receptor cysteine rich family member with 5 domains)
- SULF1 (sulfatase 1)
- SVEP1 (sushi, von Willebrand factor type A, EGF and pentraxin domain containing 1)
- SYNPO2 (synaptopodin 2)
- TAGLN (transgelin)
- TEK (TEK receptor tyrosine kinase)
- THBS2 (thrombospondin 2)
- THY1 (Thy-1 cell surface antigen)
- VCAM1 (vascular cell adhesion molecule 1)
- WNT2 (Wnt family member 2)

Set: Myofibroblast (id:436)
